Gene set: Highly Calcium Permeable Postsynaptic Nicotinic Acetylcholine Receptors R-HSA-629594
Species: Homo sapiens
Database: Enrichr library Reactome 2022
Set type: genes taking part in a curated pathway
Resource: https://reactome.org/download-data

Genes (11):
CHRFAM7A, CHRNA1, CHRNA2, CHRNA3, CHRNA4, CHRNA5, CHRNA6, CHRNA9, CHRNB2, CHRNB3, CHRNB4
